# GRHL1 (grainyhead like transcription factor 1)

Organism: Homo sapiens
Source: ChEA3 tissue library, heart
Content: genes co-expressed with the factor in samples of this tissue

Co-expressed genes (300):
RP11-814E24.3, FOSL2, ETS2, DGKD, XIRP1, PDCL3P5, DNAH17, PELI1, RP11-314N13.10, PITPNC1, CCDC38, ELL2, CH17-264B6.3, ABHD17AP4, CRISP3, APOLD1, RP11-995C19.2, C3orf52, RP11-927P21.8, RP11-848G14.5, CD160, MLLT10P1, RP11-274B21.4, CA13, ADAMTS4,
RP11-798G7.4, GRAMD1B, AREG, CYP21A1P, ANGPT4, PCSK2, PLEKHG1, MS4A14, CBLB, RPL35AP32, CSPG4P12, GCSAM, THBD, CHODL, ABCC5, NSUN4, RP11-159H10.4, ELF1, DTX1, RNF122, B3GNT5, RP11-503N18.5, ADAMTS9, RAB15, PCDHB16,
BIRC3, RHD, CEACAM1, BCL6, ZBTB21, LMBR1L, SMC5, HIVEP2, CYP4Z2P, PPRC1, SOCS3, CYCSP40, IL6R, GRAMD4, ATXN7, PLEKHM1P1, STOM, WDFY2, ETV6, RPS12P26, RP11-844P9.2, RP11-309L24.4, LCN2, HDC, PITPNM2,
PDE4D, SDS, ZBTB43, NOD1, PDK4, ATP11A, ZFP36, CWC25, BCL7A, PCDHB4, LONRF3, RGS16, CTD-2224J9.8, CRTAC1, PLSCR1, KCNK13, NME9, MIDEAS, OBSCN-AS1, GADD45B, RPL35P6, ARHGEF7, MAT2A, C11orf91, MAP3K14,
LONRF1, USP36, CRY1, SF3A3P2, TEC, GCH1, F2RL3, NPIPB6, DCAF1, CLCF1, FBXW4P1, STAT3, IZUMO1, SOCS2, AC004893.10, PRDM2, BIN3, RP11-147L13.7, STEAP4, PRR3, MX2, CLMN, RP5-934G17.6, CSRNP1, ABHD2,
CLUHP6, RP11-320L11.2, NAMPT, RFX2, PTPRE, EDNRB, P2RY6, GOLGA6L7, P2RY8, HIPK1, CSRNP2, YY1AP1, NUP98, RBM28, MT1A, TUBA4B, EYA4, FUT1, FBXL18, SIK2, ZBTB12BP, NPIPB4, GLUL, PABIR3, RP5-864K19.6,
RP11-934B9.3, KLK1, BCL3, SCN3B, PTPDC1, EIF3EP2, SPEN, PADI4, COX6CP1, ZNF326, IBA57, CDCA2, CEACAM8, LIPE, SPDYE4, CEACAM19, SAMSN1, MAFF, ZNF791, TRIB1, TRAF6, ZNF394, RPL32P3, SECISBP2, TENT4A,
AC004980.7, CNOT4, PSG9, CDC42EP4, RPL21P75, RP11-288H12.3, DOCK3, HSPE1P21, MTHFR, UBIAD1, DIAPH1, CREB5, NOS3, POLR3E, RP11-766F14.2, CYTH1, CDH19, SMYD4, STK35, HBEGF, CD55, SLC23A1, RNF168, HSPBAP1, CLEC1A,
STC1, MEP1B, MTMR10, ZNF586, KLF7, GPR4, PIK3C2B, SEPTIN14P2, SH3BP2, GPR75, MPP3, ZDHHC11, CDH26, MARCHF3, SBNO2, SPIDR, COL17A1, IMPDH1P10, GTSF1, PPM1D, HIPK2, MDM4, CHD2, CALM2P2, PNP,
RP11-872D17.8, ZNF552, GTF2IRD1, ZNF333, ATL2, DCUN1D3, PCDHGC4, USP7, CALCA, RP11-619A10.1, LCP2, POC5, AFF1, DNAJB5, PMS2CL, NUDT13, MTMR12, NAPG, DYRK1A, PIGA, MERTK, TMEM70, SON, RRP12, MTPAP,
RBM17, EPC1, PHACTR4, SOX7, MCL1, PTGER4, SLC49A4, ANKS1A, RP4-800G7.3, AKAP8, DNAJA4, CDC42SE1, ZNF708, SFMBT2, ELF3, ARL13B, GARRE1, AC093616.4, ETV3, NAF1, FAM193A, FCAR, RAB2B, TYW1, RALGAPA2,
AC013474.4, ELL, BATF3, C4A, EREG, CLEC4D, DDX5, FLNC, SLC2A13, FAM107A, AFDN, STAG3L5P, KIF21A, PRDX3P1, GIGYF2, ITPRIP, S1PR1, WNK1, IPMK, NOM1, BRD2, CPEB4, TANC1, RP11-629O1.3, CSF3
